Hyperostosis corticalis generalisata
Homo sapiens, Enrichr library Rare Diseases AutoRIF Gene Lists

Set type: genes associated with a disease
Resource: https://amp.pharm.mssm.edu/geneshot/

Genes (100):
SOX10, MEN1, FOS, COL1A1, CNP, RUNX2, CCN6, MARCO, DYM, TREM2, C3, PTH, COL9A3, ACP5, POLE, PRKAR1A, SERPINF1, C7, SH3BP2, SLC26A2, PCNT, COL1A2, TNF, BAD, EXT1,
PPIB, EGF, TCIRG1, CYP19A1, CRTAP, TRPS1, ABCC9, EXT2, EVC2, COL11A1, BMP1, OSCAR, FKBP10, LRP5, WNT1, FLNA, BCR, MSC, IHH, DYNC2H1, HP, MAL, TNFRSF11B, FGF23, COL10A1,
FGFR3, EIF2AK3, SHOX, PTH1R, CLCN7, SPARC, TYROBP, COL9A2, EBP, LEMD3, C2, SERPINH1, SOST, SP7, OSTM1, TPO, PDE4D, CD34, TNFSF11, MATN3, SOX9, SMARCAL1, PTPN11, REN, TGFB1,
FAM20C, PLOD2, COL2A1, IFITM5, TRAPPC2, CAST, CTSK, EVC, GNAS, FGF2, SRC, BMP2, NFATC1, ADO, KY, PCNA, C6, TNFRSF11A, TRPV4, CLC, P3H1, PEX7, IDH1, FLNB, SCT
